Organism: Gallus gallus
Source: miEAA, miRBase Seed family mature

microRNAs (1):
gga-miR-1731-3p

microRNA set: GGCAGUU
